kinetochore binding (GO:0043515)
Mus musculus, miEAA, GO Annotations indirect mature

microRNAs (8):
- mmu-miR-1936
- mmu-miR-205-5p
- mmu-miR-377-3p
- mmu-miR-425-5p
- mmu-miR-5101
- mmu-miR-669b-5p
- mmu-miR-677-5p
- mmu-miR-9-5p
